Organism: Danio rerio
Source: FishEnrichr library GO Biological Process 2018
Set type: genes annotated to a Gene Ontology biological process

Genes (31):
slc17a5, lrrc8db, pidd1, slc22a7a, slc17a9b, slc4a2b, slc17a9a, slc17a8, slc13a3, slc13a5b, lrrc8aa, slc4a2a, slc17a6b, lrrk2, lrrc8ab, slc17a7b, slc22a4, slc17a7a, slc22a7b.1, slc17a6a, slc13a2, lrrc8c, slc13a1, si:zfos-323e3, slco1d1,
lrrc18a, si:ch1073-513e17, slc4a1a, slc13a5a, lrrc8da, slc13a4

Gene set: anion transport (GO:0006820)
